Relations of Homo sapiens YIF1A in MSigDB transcription factor motif sets, through Pathway Commons

YIF1A has its expression controlled by BACH1; ETS2; JUN; NFE2; NFE2L2.